# urolithiasis

Organism: Xenopus tropicalis
Source: Alliance of Genome Resources disease annotations
Evidence codes: IEA electronic annotation

A urinary system disease that is characterized by the formation of stony concretions in the bladder or urinary tract.

Associated genes (3):
- f2 (coagulation factor II, thrombin): implicated via orthology, IEA based on F2 (Hsa)
- ggcx (gamma-glutamyl carboxylase): marker via orthology, IEA based on Ggcx (Rno)
- add3 (adducin 3): marker via orthology, IEA based on Add3 (Rno)

Further genes annotated to more specific terms (47):
ambp, aprt, bglap, ca2, camkmt, casr, cat, cat.2, cat.3, cd44, clcn3, clcn4, clcn5, csf1r, epx, flt3, flt4, fn1, gsr, kdr, kdrl, kit, LOC100485927, LOC100494804, LOC116408818,
mgp, mpo, nherf1, nherf2, nherf4, ocrl, pdgfra, pdgfrb, pdzk1, rgs14, slc26a1, slc3a1, slc7a9, slc9a3, slc9a4, slc9a5, tf, tgfb1, tlr2, wwtr1, yap1, znf365

Identifier: DOID:0080653
Synonyms: urinary lithiasis
Parent terms: is a urinary system disease
Child terms with annotated genes: adenine phosphoribosyltransferase deficiency (1); nephrolithiasis (43); Urinary Calculi (1); cystinuria (3)
